Organism: Homo sapiens
Source: miEAA, GO Annotations indirect mature

microRNAs (35):
hsa-miR-106a-5p hsa-miR-106b-5p hsa-miR-124-3p hsa-miR-130b-3p hsa-miR-17-5p hsa-miR-18a-3p hsa-miR-18a-5p hsa-miR-18b-5p hsa-miR-20a-5p hsa-miR-20b-5p hsa-miR-223-3p hsa-miR-224-5p hsa-miR-26b-5p hsa-miR-335-5p hsa-miR-3609 hsa-miR-375-3p hsa-miR-4290 hsa-miR-4422 hsa-miR-4453 hsa-miR-4476 hsa-miR-4538 hsa-miR-4735-3p hsa-miR-4796-3p hsa-miR-508-3p hsa-miR-519a-3p
hsa-miR-519b-3p hsa-miR-519c-3p hsa-miR-519d-3p hsa-miR-526b-3p hsa-miR-548ah-5p hsa-miR-5695 hsa-miR-6835-3p hsa-miR-6876-5p hsa-miR-93-5p hsa-miR-935

microRNA set: positive regulation of platelet-derived growth factor receptor signaling pathway (GO:0010641)
